# thick ascending limb development

Organism: Homo sapiens
Source: Harmonizome dataset GO Biological Process Annotations 2025
Set type: biological process
Association: gene-biological process associations from curated gene annotations
Measurement: association by literature curation

The process whose specific outcome is the progression of the thick ascending limb over time, from its formation to the mature structure. The thick ascending limb is the last part of the loop of Henle. Its thick, mitochondria-rich epithelium characterizes the outer medulla, and is responsible for very avid active salt transport. At the macula densa, the thick ascending limb connects to the distal convoluted tubule. (Gene Ontology, GO_0072023)

Genes (1):
- POU3F3 (POU class 3 homeobox 3)

Link: http://amigo.geneontology.org/amigo/term/GO:0072023
